autoimmune hepatitis
Homo sapiens, Harmonizome dataset DISEASES Text-mining Gene-Disease Association Evidence Scores

An autoimmune disease of gastrointestinal tract that results_in inflammation located_in liver caused by the body's immune system attacking the liver cells. (Human Disease Ontology, DOID_2048)

Set type: disease
Association: gene-disease associations from automated text-mining of biomedical literature
Measurement: association by text-mining

Genes (177):
SEPSECS ENAM CYP2D6 CYP2D7 ASGR2 ASGR1 FTCD GOT1 GOT2 HLA-C HLA-DRB1 ALPG ALPP ALPL AIRE SP100 REXO1L1P ACTA1 TPMT CD4 CTLA4 F2 GGT1 CYP1A2 DLAT
CD79A B3GAT2 GGT2P FOXP3 HLA-DRB4 CENPB CLTC ALB NUP50P1 NUP50 IFNA1 PDCD1LG2 TNF PDCD1 CYP2C9 C4A CYP2A6 KRT8 WDR11 CYP2B6 SLC35A2 RABL2A RABL2B ZBTB2 FASLG
HLA-A HMGB2 CABIN1 KLHL12 CA2 TGFB1 LTF HLA-DPB1 IL4 HIBCH GSTA3 GSTA2 GSTA4 GSTA1 AFP BTBD7 IL10 IMPDH2 HSPG2 DDC CTSG CD3G CYP20A1 SNRNP70 KLHL7
BTLA CYP21A2 RPS20 IL7R MPO TF NUDT10 HLA-DQB3 BRD1 CYP2E1 TNFSF13B NCAM1 ENO1 TRIM21 HLA-B OGDH SHANK3 PEX3 CAND1 PGAM1 UGT2B7 CIC GAD2 TBX21 CARD10
RORC CP TICAM1 VSIG4 UGT1A10 GGT7 HSPD1 UGT1A4 MAGEE1 SP140 PRTN3 IL2RA IL17A UGT1A7 IL2 UGT1A9 FTL FTH1 NDUFS7 ASPH PHGDH NFKBIL1 PPIG MADCAM1 HLA-DRB5
RUVBL1 TNFRSF1B OPTN NR3C1 ACTN1 CD38 CCR6 RELT CTPS1 BTD SOX13 CD1D RUVBL2 HNRNPA2B1 TNFRSF21 ANTXR2 RO60 HLA-DQB1 ITGAM CCL20 FAH TNFRSF14 HMGB1 MICA A2M
GPT2 PCK2 UGT1A6 NR1H4 IFNA2 CALR HBE1 GZMB ABCE1 IL27 CXCL10 IFNB1 CMA1 NFASC GDF6 GSTT1 CYP3A4 APOH KRT7 RETN UGT1A3 POR PTPN3 TSPO BPI
CBLIF NUP153
